# prostanoid biosynthetic process

Organism: Homo sapiens
Source: Harmonizome dataset GO Biological Process Annotations
Set type: biological process
Association: gene-biological process associations from curated gene annotations
Measurement: association by literature curation

The chemical reactions and pathways resulting in the formation of prostanoids, any compound based on or derived from the prostanoate structure. (Gene Ontology, GO_0046457)

Genes (14):
- CD74 (CD74 molecule)
- EDN1 (endothelin 1)
- EDN2 (endothelin 2)
- MIF (macrophage migration inhibitory factor)
- PLA2G4F (phospholipase A2 group IVF)
- PNPLA8 (patatin like domain 8, phospholipase A2)
- PRXL2B (peroxiredoxin like 2B)
- PTGDS (prostaglandin D2 synthase)
- PTGES (prostaglandin E synthase)
- PTGES2 (prostaglandin E synthase 2)
- PTGES3 (prostaglandin E synthase 3)
- PTGIS (prostaglandin I2 synthase)
- PTGS1 (prostaglandin-endoperoxide synthase 1)
- PTGS2 (prostaglandin-endoperoxide synthase 2)

Link: http://amigo.geneontology.org/amigo/term/GO:0046457
